ERK2/Mapk1
Rattus norvegicus, PTMsigDB

Category: kinase substrate sites curated by PhosphoSitePlus

Substrates and sites (19):
- Arc (activity-regulated cytoskeleton-associated protein): S206; T368; T380
- Dusp6 (dual specificity phosphatase 6): S197
- Efnb3 (ephrin B3): S332
- Fos (Fos proto-oncogene, AP-1 transcription factor subunit): T331; S374
- Gata4 (GATA binding protein 4): S105
- Gja1 (gap junction protein, alpha 1): S282; S279
- Jund (JunD proto-oncogene, AP-1 transcription factor subunit): S100
- Mapk1 (mitogen activated protein kinase 1): T183; T188; Y185
- Nr3c1 (nuclear receptor subfamily 3, group C, member 1): S246; T171
- O35254: S277
- Pak1 (p21 (RAC1) activated kinase 1): T211
- Pde4d (phosphodiesterase 4D): S585
- Q8CJ75: S593
- Scnn1b (sodium channel epithelial 1 subunit beta): T613
- Scnn1g (sodium channel epithelial 1 subunit gamma): T623
- Syn1 (synapsin I): S62; S549; S67
- Th (tyrosine hydroxylase): S8; S31
- Trpv2 (transient receptor potential cation channel, subfamily V, member 2): S6; S47; S37; S760
- Ubtf (upstream binding transcription factor): T117; T201
